# contractile actin filament bundle assembly

Organism: Homo sapiens
Source: Harmonizome dataset GO Biological Process Annotations 2023
Set type: biological process
Association: gene-biological process associations from curated gene annotations
Measurement: association by literature curation

Assembly of actin filament bundles in which the filaments are loosely packed (approximately 30-60 nm apart) and arranged with opposing polarities; the loose packing allows myosin (usually myosin-II) to enter the bundle. (Gene Ontology, GO_0030038)

Genes (15):
- ARRB1 (arrestin beta 1)
- CUL3 (cullin 3)
- FAM171A1 (family with sequence similarity 171 member A1)
- FHDC1 (FH2 domain containing 1)
- ITGB1 (integrin subunit beta 1)
- ITGB5 (integrin subunit beta 5)
- KCTD13 (potassium channel tetramerization domain containing 13)
- PDCD10 (programmed cell death 10)
- PDLIM1 (PDZ and LIM domain 1)
- PHACTR1 (phosphatase and actin regulator 1)
- RHOA (ras homolog family member A)
- SORBS1 (sorbin and SH3 domain containing 1)
- SRC (SRC proto-oncogene, non-receptor tyrosine kinase)
- TNFAIP1 (TNF alpha induced protein 1)
- ZYX (zyxin)

Link: http://amigo.geneontology.org/amigo/term/GO_0030038
